type II pneumocyte differentiation (GO:0060510)
Homo sapiens, miEAA, GO Annotations indirect mature

microRNAs (99):
hsa-miR-92a-2-5p hsa-miR-3529-5p hsa-miR-3134 hsa-miR-3912-5p hsa-miR-4450 hsa-miR-3666 hsa-miR-548x-5p hsa-miR-6748-3p hsa-miR-21-5p hsa-miR-4451 hsa-miR-548aj-5p hsa-miR-4803 hsa-miR-3672 hsa-miR-339-5p hsa-miR-1197 hsa-miR-4775 hsa-miR-3185 hsa-miR-654-5p hsa-miR-519a-3p hsa-miR-520c-3p hsa-miR-4295 hsa-miR-6801-3p hsa-miR-3714 hsa-miR-17-5p hsa-miR-19b-3p
hsa-miR-519b-3p hsa-miR-520e-3p hsa-miR-302d-3p hsa-miR-548aw hsa-miR-301a-3p hsa-miR-548g-5p hsa-miR-20a-5p hsa-miR-548f-5p hsa-miR-372-3p hsa-miR-520b-3p hsa-miR-130b-3p hsa-miR-624-3p hsa-miR-301b-3p hsa-miR-656-3p hsa-miR-626 hsa-miR-331-3p hsa-miR-4517 hsa-miR-590-3p hsa-miR-5691 hsa-miR-6893-3p hsa-miR-6134 hsa-miR-431-5p hsa-miR-520a-3p hsa-miR-512-3p hsa-miR-8055
hsa-miR-491-5p hsa-miR-4650-3p hsa-miR-6810-3p hsa-miR-1277-5p hsa-miR-526b-3p hsa-miR-302e hsa-miR-605-5p hsa-miR-106a-5p hsa-miR-20b-5p hsa-miR-1246 hsa-miR-106b-5p hsa-miR-6864-3p hsa-miR-1228-3p hsa-miR-6769b-5p hsa-miR-6757-3p hsa-miR-302b-3p hsa-miR-370-3p hsa-miR-3924 hsa-miR-190a-3p hsa-miR-379-5p hsa-miR-605-3p hsa-miR-302a-3p hsa-miR-520d-3p hsa-miR-92a-3p hsa-miR-548c-3p
hsa-miR-8059 hsa-miR-5011-5p hsa-miR-93-5p hsa-miR-454-3p hsa-miR-541-3p hsa-miR-4471 hsa-miR-519c-3p hsa-miR-19a-3p hsa-miR-6805-3p hsa-miR-373-3p hsa-miR-4524a-3p hsa-miR-130a-3p hsa-miR-124-3p hsa-miR-335-3p hsa-miR-6769a-5p hsa-miR-302c-3p hsa-miR-519d-3p hsa-miR-192-5p hsa-miR-6773-3p hsa-miR-6857-5p hsa-miR-4668-3p hsa-miR-6876-3p hsa-miR-129-5p hsa-miR-1468-3p
